Organism: Homo sapiens
Source: Rat Genome Database disease ontology annotations
Evidence codes: IAGP association of genotype and phenotype; ISS sequence or structural similarity

Genes annotated directly (1):
- CRPPA (CDP-L-ribitol pyrophosphorylase A): IAGP from ClinVar; IAGP from OMIM; IAGP from ClinVar PMID:16199547; 12 more

Disease: autosomal recessive limb-girdle muscular dystrophy type 2U
An autosomal recessive limb-girdle muscular dystrophy that has material basis in homozygous mutation in the ISPD gene on chromosome 7p21.
Identifier: DOID:0110295
Synonyms: autosomal recessive limb-girdle muscular dystrophy due to ISPD deficiency; LGMD2U; MDDGC7; muscular dystrophy-dystroglycanopathy (limb-girdle) type C7; muscular dystrophy-dystroglycanopathy (limb-girdle), type C, 7; muscular dystrophy limb-girdle type 2U
Parent terms: is a autosomal recessive limb-girdle muscular dystrophy
